Organism: Homo sapiens
Source: GeneSigDB
Tissue: Stem Cell
Study organism: Human
Platform: affy_HuGeneFL
Source paper: PMID 16269079, Table11

Genes (35):
- BMI1 (BMI1 proto-oncogene, polycomb ring finger)
- BTG1 (BTG anti-proliferation factor 1)
- CCNA1 (cyclin A1)
- CCNB1 (cyclin B1)
- CCNE1 (cyclin E1)
- CCNF (cyclin F)
- CDC20 (cell division cycle 20)
- CDC25B (cell division cycle 25B)
- CDC6 (cell division cycle 6)
- CDK1 (cyclin dependent kinase 1)
- CDKN1A (cyclin dependent kinase inhibitor 1A)
- CENPA (centromere protein A)
- CENPE (centromere protein E)
- CENPF (centromere protein F)
- CRYBG1 (crystallin beta-gamma domain containing 1)
- DUSP4 (dual specificity phosphatase 4)
- E2F1 (E2F transcription factor 1)
- GFI1 (growth factor independent 1 transcriptional repressor)
- HMMR (hyaluronan mediated motility receptor)
- JUN (Jun proto-oncogene, AP-1 transcription factor subunit)
- KIF22 (kinesin family member 22)
- KIF2C (kinesin family member 2C)
- KIFC1 (kinesin family member C1)
- KPNA2 (karyopherin subunit alpha 2)
- LMNB1 (lamin B1)
- MKI67 (marker of proliferation Ki-67)
- MYB (MYB proto-oncogene, transcription factor)
- NCAPD2 (non-SMC condensin I complex subunit D2)
- NCAPH (non-SMC condensin I complex subunit H)
- PLK1 (polo like kinase 1)
- TOP2A (DNA topoisomerase II alpha)
- TROAP (trophinin associated protein)
- TTK (TTK protein kinase)
- UBE2C (ubiquitin conjugating enzyme E2 C)
- UNG (uracil DNA glycosylase)

Signature: StemCell_Cui05_36genes
Table 1. NO•-regulated cell cycle related genes a Fold change comparing glutathione (GSH) to S-nitrosoglutathione (GSNO)-treated cells  expressed as the mean ± SE (N = 7). b Represented by more than one probe set on the microarray that reached statistical significance; each result is shown
